Organism: Homo sapiens
Source: ChEA3 tissue library, other lower GI
Content: genes co-expressed with the factor in samples of this tissue

Co-expressed genes (300):
TCHH, PSME2P2, NUTM1, PNMA6B, RP11-393N4.2, RP11-486O13.3, LIPE, RPS27AP3, AC108479.2, RPL10P3, RP11-598D12.4, RP11-134K1.2, KRT82, RP1-191J18.65, CTAG1B, RCC2P3, ALG1L5P, BTBD10P1, RP11-104H15.12, NLRP4, RP11-1H8.4, CTAG1A, ABCB10P3, AC116050.1, VN2R19P,
FEN1P1, RP11-536P16.5, RPS2P48, CTD-2550O8.5, AC004938.5, FAM229A, BRDT, PRKAG3, ZNF628, RP11-115D7.3, SLC39A3, KRTAP5-10, RPSAP45, YBX1P7, PCMTD1P1, RP11-685B14.1, DADB-127H9.10, RP11-193H5.2, PVRIG2P, C11orf68, HARBI1, MARK2P9, RP13-198D9.4, SNTA1, AF013593.1,
HINT2, RPS17P2, RPS3AP41, RP11-529H22.1, RP11-218F4.2, C17orf107, S1PR5, LCAT, TSPAN32, CTB-54O9.9, RP11-333E13.2, RP11-630I5.1, HTR3C, SPMIP2, AGAP3, AC092933.4, OR6K1P, RPL21P106, NCDN, GPAT2, ERI3, PMCHL2, RP11-618P17.4, GPRC5D, HSPB9,
RP11-77G22.2, SPTLC1P3, AC009963.6, OCM2, RP11-91A18.1, KRT10, RPL36AP55, TBC1D3P1, AC115617.2, GABRR1, RP11-106M7.4, RP4-535B20.2, DDX11L16, OCM, PSMD4P1, FAHD2B, TEX14BP, AC105402.2, RPUSD3, RPSAP18, C19orf73, STX1A, RP11-34P13.16, BTF3P12, FAAP100,
XXBAC-BCX105D18.9, AC005534.6, GAPDHP63, GALK1, SDSL, EIF3KP1, ENTR1, ODCP, CENPT, AC145141.1, RP11-36C20.1, GPS2P1, CYP4Z2P, RPL34P18, RP11-27I1.6, MRPL12, ATP2B3, GTPBP3, RPSAP57, RPL7P17, FARSA, ZNF574, TMEM175, ARL2-SNX15, SAXO1,
RPS8, BAK1P2, RP11-832N8.1, RPS12, MRPS34, RP11-374M1.10, MAPK12, PARL, LRFN4, RPS2P39, DDX49, RPL32P9, KIF7, AC037459.4, ATAD3B, VPS33B, AMHR2, NMD3P2, PDE4A, AC012513.4, CTC-340A15.1, RP11-12M9.4, EEF1DP2, FAM3A, TTC9B,
GADD45G, CTD-2270N23.1, AC024592.12, KRT17P1, RP11-587D21.1, TMEM222, RP4-725G10.3, PLAAT5, TERB2, KMT5C, ZEB2P1, HOXA6, BBLN, XXCOS-LUCA11.5, EXOSC4, ESS2, RP11-215P8.1, RP11-290L7.3, CST3, WDR18, SMDT1, AL513523.1, AL513523.2, PPT2-EGFL8, ATP6V1E2,
CPLX1, B3GAT3, CST2, CHADL, AC004985.12, TAF6, RPS19, SPTBN4, AC007136.1, AC007967.4, AC010967.1, AL591704.9, CH507-254M2.6, CTC-360J11.6, CTD-3073N11.7, DYNLL1P7, FAM218BP, GU182357.5, H2AC2P, LCE3C, RP11-368M16.8, RP11-461O14.3, RP11-498M14.2, RP11-529A4.9, RP11-539E17.3,
RP11-616M22.9, RP11-679I18.4, RP11-962G15.2, RP4-593A12.1, ELOCP11, ELOCP15, ELOCP16, ELOCP8, TSPY4, UBE2V1P4, USP9YP22, USP9YP8, WI2-2221J1.1, ABC12-47043100G14.2, ABC8-43014700C16.1, ABC9-43961700F1.1, ABHD17AP7, AC004074.4, AC004866.1, AC004911.2, AC005042.1, AC005176.3, AC005626.3, AC006070.12, AC006133.3,
AC006335.10, AC006335.6, AC006366.3, AC006499.9, AC006548.26, AC006989.2, AC007274.2, AC007274.5, AC007322.1, AC007322.3, AC007322.5, AC007322.7, AC007742.3, AC007967.3, AC008173.1, AC008622.1, AC008641.1, AC008746.9, AC008984.5, AC009121.1, AC009161.1, LINC03052, AC009237.4, AC009237.6, AC009480.4,
AC009491.1, AC009892.2, AC009945.4, AC009947.2, AC009947.5, AC009969.1, AC010086.5, AC010141.4, AC010141.6, AC010141.8, AC010154.2, AC010468.3, AC010518.2, AC010518.3, AC011233.2, AC011380.1, AC012078.2, AC012363.1, AC013403.13, AC013442.1, AC015818.6, AC016734.1, AC017019.1, AC017080.1, AC018880.2,
AC018892.8, AC018902.1, AC022210.1, AC023274.4, AC026449.1, AC027124.3, AC037482.2, AC053503.2, AC055866.1, AC063956.1, AC063956.2, AC069157.1, AC069499.1, AC073130.2, AC073143.1, AC073987.2, AC074033.1, AC078974.2, AC079150.2, AC079907.1, AC083939.1, AC087499.8, AC087651.2, AC090955.5, AC091304.1

Transcription factor: MEF2B (myocyte enhancer factor 2B)
